Organism: Homo sapiens
Source: Harmonizome dataset CCLE Cell Line Gene Mutation Profiles
Set type: cell line
Association: gene-cell line associations by mutation of gene in cell line
Measurement: gene mutation by hybrid capture sequencing

Genes (90):
MAML3 URB2 NFKB1 HECW1 TNN LRGUK PSEN1 TEK TYK2 DYRK1A NCOA3 BRSK2 ADGRG4 ASPSCR1 VEGFC DACH1 PRKCA CLTCL1 MLLT10 NEK3 CACNB2 ADAM28 ITPR2 PMS1 MLLT6
LATS2 SMAD4 TRIM33 ASPH CHUK RYK PKN2 CTBP2 TTN CASP8 NPR1 NPRL2 ILK HNF1A ROR1 TMEM123 MAP3K19 STK31 NFIA ABL1 GRIA3 RAPGEF2 HMMR PIK3C2A XPO5
PDGFRA PAX3 BMP4 HSP90B1 RECQL4 CDK11B AAK1 DDR2 NCAM1 SLC6A8 GAK AURKC CHRNA5 MAP2K1 TRPS1 RPS6KB1 TP63 PIK3R1 MAPK8 CEP43 PDE4DIP POU5F1B PGGT1B HIF1A GUCY2C
MYLK KLK7 TLX1 NR1H2 HIPK1 ETV1 MYH10 VEGFD CDKN2A TP53 KAT6B PRKDC CHD8 MAPK14 PCDH15

Gene list: HSC3
A immortal human tongue-derived cell line cell that has the characteristics: Human tongue squamous cell carcinoma cell line. HLA-A 2/24. TKG0484(Deposited from Tohoku Univ.). (Cell Line Ontology, CLO_0051569)
